cyclin-dependent protein kinase activity
Xenopus tropicalis, Gene Ontology annotations

Cyclin-dependent catalysis of the phosphorylation of an amino acid residue in a protein, usually according to the reaction: a protein + ATP = a phosphoprotein + ADP.

Identifier: GO:0097472
Parent terms: is a protein kinase activity
Child terms with annotated genes: cyclin-dependent protein serine/threonine kinase activity (23)
Aspect: molecular function
Evidence codes: IEA electronic annotation

Genes annotated directly (1):
- cdk10 (cyclin-dependent kinase 10): enables, IEA

Further genes annotated to more specific terms (22):
- cdk13 (cyclin-dependent kinase 13)
- cdk4 (cyclin-dependent kinase 4)
- cdk15 (cyclin-dependent kinase 15)
- mok (MOK protein kinase)
- cdkl4 (cyclin dependent kinase like 4)
- cdk17 (cyclin-dependent kinase 17)
- cdk9 (cyclin-dependent kinase 9)
- cdkl2 (cyclin dependent kinase like 2)
- cdkl1 (cyclin dependent kinase like 1)
- cdk12 (cyclin-dependent kinase 12)
- cdk8 (cyclin-dependent kinase 8)
- cdk5 (cyclin-dependent kinase 5)
- cdk2 (cyclin-dependent kinase 2)
- cdkl5 (cyclin dependent kinase like 5)
- cdk6 (cyclin-dependent kinase 6)
- cdk1 (cyclin-dependent kinase 1)
- cdk14 (cyclin-dependent kinase 14)
- cdk18 (cyclin-dependent kinase 18)
- cdk11b (cyclin-dependent kinase 11B)
- cdk7 (cyclin-dependent kinase 7)
- cdk16 (cyclin-dependent kinase 16)
- cdk19 (cyclin-dependent kinase 19)
